# Malachite Green

Organism: Homo sapiens
Source: Probes & Drugs

Targets (14):
- ALDH1A1 (aldehyde dehydrogenase 1 family member A1): biochemical pActivity 5.05
- ALOX12 (arachidonate 12-lipoxygenase, 12S type): biochemical pActivity 4.85
- ALOX15 (arachidonate 15-lipoxygenase): biochemical pActivity 4.5
- CYP3A4 (cytochrome P450 family 3 subfamily A member 4): biochemical pActivity 4.9
- HIF1A (hypoxia inducible factor 1 subunit alpha): biochemical pActivity 4.9
- HPGD (15-hydroxyprostaglandin dehydrogenase): biochemical pActivity 4.8
- HSD17B10 (hydroxysteroid 17-beta dehydrogenase 10): biochemical pActivity 5.3
- LEF: biochemical pActivity 4.9
- MAPK1 (mitogen-activated protein kinase 1): biochemical pActivity 4.9
- MAPT (microtubule associated protein tau): biochemical pActivity 6.28
- RECQL (RecQ like helicase): biochemical pActivity 4.4
- RORC (RAR related orphan receptor C): biochemical pActivity 6.25
- THRB (thyroid hormone receptor beta): biochemical pActivity 4.47
- TP53 (tumor protein p53): biochemical pActivity 4.9
